Organism: Mus musculus
Source: miEAA, GO Annotations indirect mature

microRNAs (25):
mmu-miR-124-3p mmu-miR-15a-5p mmu-miR-1843a-5p mmu-miR-1a-3p mmu-miR-1b-5p mmu-miR-297b-3p mmu-miR-30e-5p mmu-miR-329-3p mmu-miR-344d-3p mmu-miR-344e-3p mmu-miR-362-3p mmu-miR-410-3p mmu-miR-466a-3p mmu-miR-466b-3p mmu-miR-466c-3p mmu-miR-466d-3p mmu-miR-466e-3p mmu-miR-466f-3p mmu-miR-466i-3p mmu-miR-466m-3p mmu-miR-466n-3p mmu-miR-466o-3p mmu-miR-466p-3p mmu-miR-467g mmu-miR-669m-3p

microRNA set: mitotic cell cycle checkpoint signaling (GO:0007093)
